H4C3 (Homo sapiens): relations recorded in curated interaction databases (part 1 of 3)

H4C3 interacts with AAAS (BioGRID) [PMID 30804502]; AAR2 (BioGRID) [PMID 28515276]; AATF (BioGRID) [PMID 30804502, 31363146]; ABCC1 (BioGRID) [PMID 30804502]; ABCF2 (BioGRID) [PMID 30804502]; ABRAXAS1 (BioGRID) [PMID 30804502]; ACACB (IntAct/BioGRID) [PMID 28514442]; ACD (BioGRID) [PMID 30804502]; ACE (IntAct) [PMID 24502978]; ACE2 (BioGRID) [PMID 36057605]; ACIN1 (BioGRID) [PMID 30804502]; ACOT7 (IntAct) [PMID 24502978]; ACSBG1 (IntAct) [PMID 24502978]; ACSL3 (BioGRID) [PMID 30804502]; ACTA1 (BioGRID) [PMID 30804502]; ACTB (BioGRID) [PMID 30804502]; ACTG1 (BioGRID) [PMID 23160995, 30804502]; ACTL6A (BioGRID) [PMID 30804502]; ACTL8 (BioGRID) [PMID 30804502]; ACTN2 (IntAct/BioGRID) [PMID 25910212]; ACTR5 (IntAct/BioGRID) [PMID 27248496, 29643506, 30804502]; ACTR6 (BioGRID) [PMID 30804502]; ACTR8 (BioGRID) [PMID 27248496, 30804502]; ADAR (BioGRID) [PMID 30804502]; ADIPOQ (BIND) [PMID 15688037].
H4C3 interacts with ADNP (BioGRID) [PMID 30804502]; AFG1L (BIND) [PMID 15688035]; AFG2A (BioGRID) [PMID 30804502]; AFG2B (BioGRID) [PMID 30804502]; AFG3L2 (BioGRID) [PMID 30804502]; AGPAT2 (BioGRID) [PMID 30804502]; AGR2 (BioGRID) [PMID 30575818]; AHCTF1 (BioGRID) [PMID 30804502]; AHCYL1 (BioGRID) [PMID 35831314]; AHDC1 (BioGRID) [PMID 30804502]; AHNAK (BioGRID) [PMID 27248496, 30804502]; AHSA1 (IntAct) [PMID 24502978]; AIMP1 (BioGRID) [PMID 27248496]; AIMP2 (BioGRID) [PMID 30804502]; AKAP12 (BIND) [PMID 15688035]; AKAP8 (BioGRID) [PMID 30804502]; AKTIP (BioGRID) [PMID 27512140]; ALDH8A1 (BIND) [PMID 15688035]; ALYREF (BioGRID) [PMID 30804502]; ANAPC1 (BioGRID) [PMID 27248496, 30804502]; ANAPC10 (BioGRID) [PMID 30804502]; ANAPC15 (BioGRID) [PMID 30804502]; ANAPC16 (BioGRID) [PMID 30804502]; ANAPC2 (BioGRID) [PMID 30804502]; ANAPC5 (BioGRID) [PMID 30804502].
H4C3 interacts with ANAPC7 (BioGRID) [PMID 27248496, 30804502]; ANKRD11 (BioGRID) [PMID 30804502]; ANLN (BioGRID) [PMID 31586073]; ANP32A (BioGRID) [PMID 11163245, 15136563]; ANP32B (BioGRID) [PMID 18039846]; ANP32E (IntAct/BioGRID) [PMID 24463511, 27248496]; ANXA2 (BioGRID) [PMID 30804502]; AP2A1 (BioGRID) [PMID 30804502]; AP3B1 (BioGRID) [PMID 27248496]; APOBEC3C (BioGRID) [PMID 27248496]; APP (BioGRID) [PMID 21832049]; APTX (BioGRID) [PMID 30804502]; AR (BioGRID) [PMID 32814769]; ARAF (BioGRID) [PMID 29777862]; ARFIP1 (BioGRID) [PMID 22863883]; ARGLU1 (BioGRID) [PMID 30804502]; ARHGAP11A (BioGRID) [PMID 30804502]; ARHGAP24 (BioGRID) [PMID 36168627]; ARID1A (BioGRID) [PMID 27248496, 30804502]; ARID2 (BioGRID) [PMID 27248496]; ARID4A (BioGRID) [PMID 22247551, 30804502]; ARID4B (BioGRID) [PMID 30804502]; ARID5B (BioGRID) [PMID 30804502]; ARIH2 (BioGRID) [PMID 31253590]; ARL2 (BioGRID) [PMID 35844135].
H4C3 interacts with ARL6IP4 (BioGRID) [PMID 30804502]; ARL6IP6 (BioGRID) [PMID 30804502]; ARMC12 (BioGRID) [PMID 30026490]; ARNT (BioGRID) [PMID 30804502]; ARPC4 (BIND) [PMID 15688037]; ARRB1 (IntAct/BioGRID) [PMID 17620599]; ASB16 (BioGRID) [PMID 24337577]; ASB9 (BioGRID) [PMID 24337577]; ASF1A (BIND/IntAct/DIP/BioGRID) [PMID 15664198, 19862764, 20393127, 21724829, 22407294, 23075851 and 8 more]; ASF1B (IntAct/DIP/BioGRID) [PMID 20953179, 23075851, 24981860, 26167883, 28514442, 33961781 and 1 more]; ASH2L (BioGRID) [PMID 27248496, 30804502]; ASPH (BioGRID) [PMID 30804502]; ASXL1 (BioGRID) [PMID 36180891]; ASXL2 (BioGRID) [PMID 11742995, 17925393, 23431171, 26625199, 30804502, 36180891]; ASXL3 (BioGRID) [PMID 36180891]; ATAD2 (IntAct/BioGRID) [PMID 20855524, 24502978]; ATAD3A (BioGRID) [PMID 30804502]; ATAD5 (BioGRID) [PMID 27248496, 30804502]; ATF1 (BioGRID) [PMID 25192599, 30804502]; ATF2 (BioGRID) [PMID 30804502]; ATF3 (BioGRID) [PMID 30804502]; ATF7 (BioGRID) [PMID 30804502]; ATG5 (BioGRID) [PMID 33024031]; ATOH1 (IntAct) [PMID 25490446]; ATP1A1 (BioGRID) [PMID 27248496].
H4C3 interacts with ATP1A2 (IntAct/BioGRID) [PMID 28514442]; ATP1A4 (IntAct/BioGRID) [PMID 28514442]; ATP2A1 (IntAct/BioGRID) [PMID 28514442]; ATP2A2 (BioGRID) [PMID 30804502]; ATP5F1A (BioGRID) [PMID 30804502]; ATP5F1B (BioGRID) [PMID 30804502]; ATP5F1C (BioGRID) [PMID 30804502]; ATP5F1D (BioGRID) [PMID 30804502]; ATP5PD (BioGRID) [PMID 30804502]; ATP5PF (BioGRID) [PMID 30804502]; ATP5PO (BIND/BioGRID) [PMID 15345777, 30804502]; ATR (BioGRID) [PMID 30804502]; ATRX (IntAct/BioGRID) [PMID 23329831, 28514442, 30804502, 33961781]; ATXN7L2 (BioGRID) [PMID 30804502]; ATXN7L3 (BioGRID) [PMID 30804502]; AUP1 (BioGRID) [PMID 30804502]; AURKA (BioGRID) [PMID 30804502]; AURKB (BioGRID) [PMID 31586073]; BABAM1 (BioGRID) [PMID 30804502]; BABAM2 (BioGRID) [PMID 30804502]; BACH1 (BioGRID) [PMID 30804502]; BAG1 (BioGRID) [PMID 34428256]; BAG2 (BioGRID) [PMID 30804502]; BAGE3 (BIND) [PMID 15345777]; BANF1 (BioGRID) [PMID 30804502].
H4C3 interacts with BANP (BioGRID) [PMID 30804502]; BAP1 (BioGRID) [PMID 30804502, 35446349]; BARD1 (BioGRID) [PMID 30804502]; BASP1 (BioGRID) [PMID 27248496]; BAZ1A (BioGRID) [PMID 25533843, 27248496, 30804502]; BAZ1B (BioGRID) [PMID 30804502]; BAZ2A (BioGRID) [PMID 16085498, 30804502]; BAZ2B (BioGRID) [PMID 30804502]; BBX (BioGRID) [PMID 30804502]; BCAS2 (BioGRID) [PMID 30804502]; BCLAF1 (BioGRID) [PMID 30804502]; BCOR (BioGRID) [PMID 30804502]; BCORL1 (BioGRID) [PMID 30804502]; BEND3 (BioGRID) [PMID 30804502]; BHLHE40 (BioGRID) [PMID 30804502]; BIRC3 (BioGRID) [PMID 30948266]; BLM (BioGRID) [PMID 30804502]; BMAL1 (BioGRID) [PMID 30804502]; BMI1 (IntAct/BioGRID) [PMID 20601937, 24457600]; BPTF (IntAct/BioGRID) [PMID 21596426, 30804502]; BRCA1 (IntAct/BioGRID) [PMID 16628214, 30804502]; BRCC3 (BioGRID) [PMID 30804502]; BRD2 (BIND/IntAct/BioGRID) [PMID 14731392, 15688035, 17148447, 19766566, 20709061, 27248496 and 2 more]; BRD3 (BioGRID) [PMID 27248496, 30554943, 30804502]; BRD4 (IntAct/DIP/BioGRID) [PMID 12840145, 18500820, 19766566, 24361270, 24525235, 27248496 and 4 more].
H4C3 interacts with BRD7 (IntAct/BioGRID) [PMID 12489984, 27248496]; BRD8 (IntAct/BioGRID) [PMID 24463511, 30804502]; BRIX1 (BioGRID) [PMID 30804502]; BRMS1 (BioGRID) [PMID 30804502]; BRMS1L (BioGRID) [PMID 27248496, 30804502]; BRPF1 (IntAct) [PMID 25281266]; BRWD1 (BIND) [PMID 15345777]; BRWD3 (BioGRID) [PMID 31753913]; BTF3 (BioGRID) [PMID 33644029]; BTRC (BioGRID) [PMID 36199071]; BUB3 (BioGRID) [PMID 30804502]; BUD31 (BioGRID) [PMID 30804502]; C12orf43 (BioGRID) [PMID 30804502]; C14orf93 (BioGRID) [PMID 30804502]; C16orf87 (BioGRID) [PMID 30804502]; C17orf49 (BioGRID) [PMID 30804502]; C19orf53 (BioGRID) [PMID 30804502]; C1orf174 (BioGRID) [PMID 30804502]; C7orf50 (BioGRID) [PMID 30804502]; CABIN1 (BioGRID) [PMID 30804502]; CACNB3 (BIND) [PMID 15616580]; CACTIN (BioGRID) [PMID 30804502]; CAGE1 (BIND) [PMID 15688035]; CALM1 (BioGRID) [PMID 27248496, 30804502]; CALM2 (BioGRID) [PMID 27248496, 30804502].
H4C3 interacts with CALM3 (BioGRID) [PMID 27248496, 30804502]; CALR (BioGRID) [PMID 35831314]; CAMK2A (IntAct/BioGRID) [PMID 31980649]; CAMK2D (BioGRID) [PMID 27248496]; CAND1 (BioGRID) [PMID 21145461]; CARS1 (BioGRID) [PMID 22863883]; CASP8AP2 (BioGRID) [PMID 30804502]; CASZ1 (BioGRID) [PMID 30804502]; CBL (BioGRID) [PMID 36470425]; CBLL1 (BioGRID) [PMID 30804502]; CBX1 (IntAct/BioGRID) [PMID 21888893, 24981860, 27248496]; CBX2 (IntAct/BioGRID) [PMID 21282530]; CBX3 (IntAct/DIP/BioGRID) [PMID 14578449, 21531907, 21888893, 24981860, 27248496, 30804502]; CBX4 (BioGRID) [PMID 21282530, 30804502]; CBX5 (IntAct/DIP/BioGRID) [PMID 11336697, 15306854, 18404153, 21531907, 21888893, 24981860 and 3 more]; CBX6 (IntAct) [PMID 21282530]; CBX7 (BioGRID) [PMID 16537902]; CBX8 (IntAct/DIP/BioGRID) [PMID 21282530, 21531907, 30804502]; CCAR1 (BioGRID) [PMID 30804502]; CCAT1 (BioGRID) [PMID 34431227]; CCDC12 (BioGRID) [PMID 30804502]; CCDC14 (BIND) [PMID 15688037]; CCDC8 (BioGRID) [PMID 24711643]; CCDC86 (BioGRID) [PMID 27248496, 30804502]; CCN2 (BIND) [PMID 15688035].
H4C3 interacts with CCNA2 (BIND) [PMID 15616580]; CCNB2 (BioGRID) [PMID 30804502]; CCND2 (BIND) [PMID 15616580]; CCNF (BioGRID) [PMID 33729478, 36114006]; CCT2 (BioGRID) [PMID 27248496]; CD247 (IntAct) [PMID 24502978]; CD2BP2 (BioGRID) [PMID 30804502]; CDAN1 (BioGRID) [PMID 24981860]; CDC16 (BioGRID) [PMID 27248496, 30804502]; CDC23 (BioGRID) [PMID 27248496, 30804502]; CDC26 (BioGRID) [PMID 30804502]; CDC27 (BioGRID) [PMID 30804502]; CDC40 (BioGRID) [PMID 30804502]; CDC5L (BioGRID) [PMID 30804502]; CDC6 (BioGRID) [PMID 30804502]; CDC73 (BioGRID) [PMID 30804502]; CDCA2 (BioGRID) [PMID 30804502]; CDCA3 (BIND) [PMID 15616580]; CDCA5 (BioGRID) [PMID 30804502]; CDCA7L (BioGRID) [PMID 30804502]; CDK1 (BioGRID) [PMID 21840486]; CDK13 (BioGRID) [PMID 30804502]; CDK2 (BioGRID) [PMID 21840486]; CDK2AP1 (BioGRID) [PMID 30804502]; CDK4 (BIND) [PMID 15616580].
H4C3 interacts with CDK5RAP2 (BioGRID) [PMID 29162697]; CDK7 (BioGRID) [PMID 36042349]; CDK9 (BioGRID) [PMID 26209609]; CDKAL1 (BioGRID) [PMID 30804502]; CDKN1A (BIND) [PMID 15688035, 15710329, 15765097]; CDKN1B (BIND) [PMID 15616580]; CDY2A (IntAct/BioGRID) [PMID 24981860]; CDY2B (IntAct/BioGRID) [PMID 24981860]; CDYL (BioGRID) [PMID 30804502]; CEBPA (BioGRID) [PMID 30804502]; CEBPB (BioGRID) [PMID 30804502]; CEBPD (BioGRID) [PMID 30804502]; CEBPG (BioGRID) [PMID 30804502]; CEBPZ (BioGRID) [PMID 30804502]; CELF1 (BioGRID) [PMID 27248496, 30804502]; CENPA (IntAct/DIP/BioGRID) [PMID 15009096, 16622419, 19410544, 20080577, 20739937, 21478274 and 5 more]; CENPE (BIND) [PMID 15616580]; CENPF (BioGRID) [PMID 30804502]; CENPQ (IntAct/BioGRID) [PMID 26496610]; CENPS (BioGRID) [PMID 30804502]; CENPV (BioGRID) [PMID 30804502]; CENPX (BioGRID) [PMID 30804502]; CEP250 (BioGRID) [PMID 23443559]; CEP290 (BioGRID) [PMID 30804502]; CEP57 (BioGRID) [PMID 23443559].
H4C3 interacts with CERS2 (BioGRID) [PMID 30804502]; CETN2 (BioGRID) [PMID 27248496, 30804502]; CFAP298 (BIND) [PMID 15345777]; CFAP300 (IntAct/BioGRID) [PMID 30021884]; CFLAR (IntAct) [PMID 24502978]; CFTR (IntAct) [PMID 29924966, 36012204]; CGAS (BIND) [PMID 15688035]; CHAF1A (IntAct/BioGRID) [PMID 21724829, 22228774, 24981860, 28514442, 30804502, 33961781 and 1 more]; CHAF1B (IntAct/BioGRID) [PMID 21724829, 24981860, 28514442, 30804502, 33961781, 35831314]; CHAMP1 (IntAct/BioGRID) [PMID 24981860, 27248496, 30804502]; CHCHD1 (BioGRID) [PMID 32877691]; CHD1L (BioGRID) [PMID 30804502]; CHD2 (BioGRID) [PMID 30804502]; CHD3 (BioGRID) [PMID 27248496, 28977666, 30804502]; CHD4 (BioGRID) [PMID 28977666, 30804502, 32251276, 32744500]; CHD6 (BioGRID) [PMID 30804502]; CHD7 (BioGRID) [PMID 27248496, 30804502]; CHD8 (BioGRID) [PMID 27248496]; CHD9 (BioGRID) [PMID 27248496]; CHERP (BioGRID) [PMID 30804502]; CHMP4B (BioGRID) [PMID 31586073]; CHRAC1 (BioGRID) [PMID 30804502]; CHTOP (BioGRID) [PMID 30804502]; CIC (BioGRID) [PMID 29844126, 30804502]; CIITA (BIND) [PMID 15502823].
H4C3 interacts with CIT (BioGRID) [PMID 31586073]; CITED2 (BIND) [PMID 15688035]; CIZ1 (BioGRID) [PMID 30804502]; CKAP2 (BioGRID) [PMID 30804502]; CKAP4 (BioGRID) [PMID 30804502, 34079125]; CKAP5 (BioGRID) [PMID 30804502]; CLASP2 (BIND) [PMID 15688037]; CLASRP (BioGRID) [PMID 30804502]; CLN6 (BioGRID) [PMID 30804502]; CLOCK (BioGRID) [PMID 30804502]; CLU (BIND) [PMID 15765097]; CMAS (BioGRID) [PMID 30804502]; CMTR1 (BioGRID) [PMID 30320910]; CNGB3 (BIND) [PMID 15765097]; CNOT1 (BioGRID) [PMID 27248496]; CNR1 (BIND) [PMID 15688035]; COIL (BioGRID) [PMID 30804502]; COL23A1 (IntAct/BioGRID) [PMID 30021884]; COPA (BioGRID) [PMID 30804502]; COPB1 (BioGRID) [PMID 27248496]; COPE (BioGRID) [PMID 27248496]; COPRS (IntAct/BioGRID) [PMID 18404153]; COPS2 (BioGRID) [PMID 17339334]; COPS5 (BioGRID) [PMID 21145461]; COX5A (BioGRID) [PMID 30804502].
H4C3 interacts with CPSF1 (BioGRID) [PMID 30804502]; CPSF2 (BioGRID) [PMID 27248496, 30804502]; CPSF3 (BioGRID) [PMID 30804502]; CPSF4 (BioGRID) [PMID 30804502]; CPSF7 (BioGRID) [PMID 30804502]; CPT1A (BioGRID) [PMID 30804502]; CRB2 (BioGRID) [PMID 17190600]; CREB1 (BioGRID) [PMID 30804502]; CREB3L2 (BioGRID) [PMID 30804502]; CREBBP (IntAct/DIP/BioGRID) [PMID 10097092, 11163245, 12566391, 12665567, 14720327, 15005629 and 4 more]; CREM (BioGRID) [PMID 30804502]; CRY1 (IntAct) [PMID 23133559]; CRYZL1 (BIND) [PMID 15345777]; CSE1L (BioGRID) [PMID 27248496]; CSTF2 (BioGRID) [PMID 30804502]; CTAG2 (BIND) [PMID 15765097]; CTBP1 (IntAct) [PMID 31041561]; CTCF (BioGRID) [PMID 30804502]; CTDP1 (BioGRID) [PMID 35831314]; CTDSPL (BIND) [PMID 15688037]; CTDSPL2 (BioGRID) [PMID 30804502]; CTNNB1 (BioGRID) [PMID 27684187]; CTNNBL1 (BioGRID) [PMID 21385873]; CTR9 (BioGRID) [PMID 30804502]; CUL1 (BioGRID) [PMID 22863883, 30804502].
H4C3 interacts with CUL2 (BioGRID) [PMID 21145461]; CUL3 (BioGRID) [PMID 21145461, 35563538]; CUL4A (BioGRID) [PMID 30804502]; CUL4B (BioGRID) [PMID 28225217]; CUL5 (BioGRID) [PMID 21145461]; CUL7 (BioGRID) [PMID 24711643]; CUL9 (BioGRID) [PMID 33705438]; CUX1 (BioGRID) [PMID 27248496, 30804502]; CWC15 (BioGRID) [PMID 30804502]; CXCL10 (BIND) [PMID 15616580]; CXCL8 (BIND) [PMID 15616580]; CXXC1 (BioGRID) [PMID 18082152, 30804502]; CXXC5 (BioGRID) [PMID 30804502]; CYLD (BioGRID) [PMID 27591049]; CYP17A1 (IntAct) [PMID 22927646]; DAG1 (IntAct) [PMID 30914516]; DAXX (IntAct/DIP/BioGRID) [PMID 12140263, 19862764, 21724829, 23075851, 23142979, 24981860 and 6 more]; DBN1 (BioGRID) [PMID 27248496]; DCLRE1A (BioGRID) [PMID 30804502]; DCLRE1B (BioGRID) [PMID 30804502]; DCN (BIND) [PMID 15616580]; DCTN1 (BioGRID) [PMID 27248496]; DDA1 (BioGRID) [PMID 37689310]; DDB1 (IntAct/BioGRID) [PMID 27248496, 30804502, 31142837]; DDB2 (IntAct/BioGRID) [PMID 27248496, 30804502, 31142837].
H4C3 interacts with DDOST (BioGRID) [PMID 30804502]; DDRGK1 (BioGRID) [PMID 32807901]; DDX1 (BioGRID) [PMID 27248496]; DDX11 (BIND) [PMID 15616580]; DDX17 (BioGRID) [PMID 30804502]; DDX18 (BioGRID) [PMID 30804502]; DDX21 (BioGRID) [PMID 30804502]; DDX23 (BioGRID) [PMID 30804502]; DDX24 (BioGRID) [PMID 27248496, 30804502, 35864588]; DDX39B (BioGRID) [PMID 30804502]; DDX3X (IntAct/BioGRID) [PMID 22810585, 30804502]; DDX41 (BioGRID) [PMID 30804502]; DDX42 (BioGRID) [PMID 30804502]; DDX46 (BioGRID) [PMID 30804502]; DDX47 (BioGRID) [PMID 30804502]; DDX5 (BioGRID) [PMID 30804502]; DDX50 (BioGRID) [PMID 30804502]; DDX51 (BioGRID) [PMID 30804502]; DDX52 (BioGRID) [PMID 27248496, 30804502]; DDX54 (BioGRID) [PMID 30804502]; DDX56 (BioGRID) [PMID 30804502]; DEAF1 (BioGRID) [PMID 30804502]; DEK (IntAct/BioGRID) [PMID 12140263, 16696975, 30804502]; DENND3 (IntAct/BioGRID) [PMID 30021884]; DENND6A (BioGRID) [PMID 34079125].
H4C3 interacts with DENR (BioGRID) [PMID 27248496]; DERL1 (BioGRID) [PMID 28137758, 30804502]; DHCR24 (BioGRID) [PMID 30804502]; DHFR2 (BioGRID) [PMID 34079125]; DHX15 (BioGRID) [PMID 30804502]; DHX33 (BioGRID) [PMID 30804502]; DHX38 (BioGRID) [PMID 30804502]; DHX8 (BioGRID) [PMID 30804502]; DHX9 (IntAct/BioGRID) [PMID 24502978, 27248496, 30804502]; DIDO1 (BioGRID) [PMID 30804502]; DKC1 (BioGRID) [PMID 27248496, 30804502]; DLGAP5 (BioGRID) [PMID 30804502]; DMAP1 (IntAct/BioGRID) [PMID 24463511, 30804502]; DNAJA1 (BioGRID) [PMID 27248496, 30804502]; DNAJA2 (IntAct/BioGRID) [PMID 19862764, 27248496, 30804502]; DNAJA3 (BioGRID) [PMID 30804502]; DNAJC1 (BioGRID) [PMID 30804502]; DNAJC19 (BioGRID) [PMID 30804502]; DNAJC28 (BIND) [PMID 15345777]; DNAJC9 (BioGRID) [PMID 19862764, 27248496, 30804502, 33957083, 35271311]; DNASE1L3 (IntAct) [PMID 24502978]; DNHD1 (IntAct) [PMID 24502978]; DNM2 (BioGRID) [PMID 27248496]; DNMT1 (IntAct/BioGRID) [PMID 30021884, 30804502]; DNMT3L (BioGRID) [PMID 17687327].
H4C3 interacts with DNTTIP1 (BioGRID) [PMID 30804502]; DNTTIP2 (BioGRID) [PMID 12786946, 30804502]; DOCK5 (BioGRID) [PMID 30804502]; DPF2 (BioGRID) [PMID 28533407, 29429572]; DPF3 (IntAct) [PMID 18765789]; DPM1 (BioGRID) [PMID 30804502]; DPY30 (BioGRID) [PMID 27248496, 30804502]; DR1 (BioGRID) [PMID 30804502]; DSCAM (BIND) [PMID 15345777]; DSP (BioGRID) [PMID 30804502]; DST (BioGRID) [PMID 30804502]; DTX2 (IntAct/BioGRID) [PMID 30021884]; DTX3L (BioGRID) [PMID 19818714]; DYNC1I2 (BioGRID) [PMID 27248496]; DYNLL1 (BioGRID) [PMID 30804502]; DYRK1A (BioGRID) [PMID 10644696]; E2F6 (BioGRID) [PMID 30804502]; E4F1 (BioGRID) [PMID 30804502]; EBAG9 (BIND) [PMID 15765097]; EBNA1BP2 (BioGRID) [PMID 30804502]; ECT2 (BioGRID) [PMID 31586073]; EDC4 (BioGRID) [PMID 27248496]; EEA1 (BioGRID) [PMID 27248496]; EED (BioGRID) [PMID 24457600, 30804502]; EEF1A1 (BIND) [PMID 15688035].
H4C3 interacts with EEF1E1 (BioGRID) [PMID 30804502]; EEF1G (IntAct) [PMID 24502978]; EFTUD2 (BioGRID) [PMID 28515276, 30804502]; EGFR (IntAct) [PMID 24189400]; EHMT1 (BioGRID) [PMID 30804502, 33961781]; EHMT2 (BioGRID) [PMID 30804502, 33961781]; EI24 (BioGRID) [PMID 30804502]; EID1 (BioGRID) [PMID 11964378]; EIF3E (BioGRID) [PMID 27248496]; EIF3L (BioGRID) [PMID 35831314]; EIF4A3 (IntAct/BioGRID) [PMID 23084401, 27248496, 30804502]; EIF4B (BioGRID) [PMID 29228324]; EIF4G2 (BioGRID) [PMID 30804502]; EIF5A (IntAct) [PMID 24502978]; EIF6 (BioGRID) [PMID 30804502]; ELAVL1 (BioGRID) [PMID 30804502]; ELF2 (BioGRID) [PMID 30804502]; ELF4 (BioGRID) [PMID 30804502]; ELK4 (IntAct/BioGRID) [PMID 31980649]; ELOB (BioGRID) [PMID 30804502]; ELOC (BioGRID) [PMID 30804502]; ELOVL1 (BioGRID) [PMID 30804502]; ELP3 (BioGRID) [PMID 11818576]; EMD (BioGRID) [PMID 30804502]; EME1 (BioGRID) [PMID 30804502].
H4C3 interacts with EMSY (BioGRID) [PMID 30804502]; EMX2 (IntAct/BioGRID) [PMID 30021884]; ENO2 (BIND) [PMID 15616580]; ENPP2 (BIND) [PMID 15765097]; ENY2 (BioGRID) [PMID 30804502]; EP300 (BIND/BioGRID) [PMID 8945521, 10607594, 11163245, 11689053, 11689448, 11691934 and 33 more]; EP400 (IntAct/BioGRID) [PMID 24463511, 27248496, 30804502]; EPB41L2 (BioGRID) [PMID 27248496]; EPC1 (IntAct/BioGRID) [PMID 24463511, 30804502]; EPC2 (IntAct/BioGRID) [PMID 24463511, 30804502]; EPHA3 (BIND) [PMID 15688037]; EPN1 (BioGRID) [PMID 35271311]; EPOP (BioGRID) [PMID 30804502]; EPPK1 (BioGRID) [PMID 27248496]; EPRS1 (BioGRID) [PMID 27248496, 30804502]; EPS15 (BioGRID) [PMID 19380743]; ERC1 (BIND) [PMID 15616580]; ERCC6 (BioGRID) [PMID 11003660]; ERF (BioGRID) [PMID 30804502]; ERH (BioGRID) [PMID 27248496, 30804502]; ESCO1 (BioGRID) [PMID 30804502]; ESR2 (IntAct/BioGRID) [PMID 21182203, 21951318]; ESYT2 (BioGRID) [PMID 30804502]; ETAA1 (IntAct/BioGRID) [PMID 26496610]; EVA1C (BIND) [PMID 15345777].
H4C3 interacts with EWSR1 (IntAct/BioGRID) [PMID 24502978, 30804502]; EXO1 (BioGRID) [PMID 30804502, 32966758]; EXOC2 (BioGRID) [PMID 27248496]; EXOC3 (BioGRID) [PMID 27248496]; EXOC4 (BioGRID) [PMID 27248496]; EXOC7 (BioGRID) [PMID 27248496]; EXOSC1 (BioGRID) [PMID 30804502]; EXOSC10 (BioGRID) [PMID 30804502]; EXOSC2 (BioGRID) [PMID 30804502]; EXOSC3 (BioGRID) [PMID 30804502]; EXOSC4 (BioGRID) [PMID 30804502]; EXOSC6 (BioGRID) [PMID 30804502]; EXT1 (BIND) [PMID 15765097]; EYA4 (BioGRID) [PMID 30804502]; EZH2 (BioGRID) [PMID 24457600, 27248496, 30804502, 36517590]; EZR (BIND) [PMID 15688035]; FA2H (BioGRID) [PMID 30804502]; FAAP24 (BioGRID) [PMID 30804502]; FADS1 (BioGRID) [PMID 30804502]; FAF1 (BioGRID) [PMID 22863883]; FANCA (BioGRID) [PMID 30804502]; FANCD2 (BioGRID) [PMID 22828868, 31180492]; FANCM (BioGRID) [PMID 30804502]; FAU (BioGRID) [PMID 30804502]; FBL (BioGRID) [PMID 27248496, 30804502].
H4C3 interacts with FBP1 (BioGRID) [PMID 32041737]; FBXL6 (BioGRID) [PMID 30804502]; FBXO11 (BioGRID) [PMID 30804502]; FBXO28 (BioGRID) [PMID 30804502]; FBXO6 (BioGRID) [PMID 22268729]; FBXO8 (BIND) [PMID 15616580]; FBXW7 (BioGRID) [PMID 33658012]; FEN1 (DIP) [PMID 26751069]; FGF2 (BIND) [PMID 15616580]; FGFR1 (BIND) [PMID 15765097]; FH (IntAct/DIP/BioGRID) [PMID 26237645]; FHIT (BIND) [PMID 15688037]; FHL2 (BioGRID) [PMID 30804502]; FIP1L1 (BioGRID) [PMID 30804502]; FIZ1 (BioGRID) [PMID 30804502]; FKBP11 (BioGRID) [PMID 30804502]; FKBP14 (IntAct/BioGRID) [PMID 19862764]; FLYWCH1 (BioGRID) [PMID 30804502]; FMR1 (BioGRID) [PMID 30804502]; FN1 (BioGRID) [PMID 19738201]; FNBP4 (BioGRID) [PMID 30804502]; FNDC3A (BioGRID) [PMID 32963011]; FOLR1 (BioGRID) [PMID 34185411]; FOS (BioGRID) [PMID 30804502]; FOSL1 (BioGRID) [PMID 30804502].
H4C3 interacts with FOSL2 (BioGRID) [PMID 30804502]; FOXC1 (BioGRID) [PMID 30804502]; FOXK1 (BioGRID) [PMID 30804502]; FOXK2 (BioGRID) [PMID 30804502]; FOXL2 (BioGRID) [PMID 30804502]; FOXO1 (BioGRID) [PMID 36964488]; FOXO3 (BIND) [PMID 15688035]; FOXP4 (BIND) [PMID 15688035]; FRG1 (BioGRID) [PMID 30804502]; FTSJ3 (BioGRID) [PMID 30804502]; FUBP3 (BioGRID) [PMID 30804502]; FUS (IntAct/BioGRID) [PMID 25192599, 27460707, 30804502]; FYTTD1 (BioGRID) [PMID 30804502]; G2E3 (BioGRID) [PMID 30804502]; GABARAP (IntAct) [PMID 20562859]; GABARAPL1 (IntAct) [PMID 20562859]; GABARAPL2 (IntAct) [PMID 20562859]; GAP43 (BIND/BioGRID) [PMID 15688037, 33961781]; GAPDH (BIND/IntAct) [PMID 15616580, 25417112]; GAR1 (BioGRID) [PMID 30804502]; GARS1 (BioGRID) [PMID 22863883]; GART (BIND) [PMID 15345777]; GATA2 (BioGRID) [PMID 30804502]; GATA6 (BioGRID) [PMID 30804502]; GATAD1 (BioGRID) [PMID 30804502].
H4C3 interacts with GATAD2A (BioGRID) [PMID 16415179, 30804502]; GATAD2B (BioGRID) [PMID 16415179, 30804502]; GCG (BioGRID) [PMID 30713523]; GET1 (BIND) [PMID 15345777]; GFPT1 (BioGRID) [PMID 22863883]; GJA1 (BIND) [PMID 15688035]; GJB1 (BIND) [PMID 15616580]; GLDC (BioGRID) [PMID 34244482]; GLI1 (IntAct) [PMID 25490446]; GLYR1 (BioGRID) [PMID 30804502]; GNAS (BioGRID) [PMID 33961781]; GNB2 (BioGRID) [PMID 23326349]; GNL3 (BioGRID) [PMID 30804502]; GOSR1 (BioGRID) [PMID 30804502]; GPATCH1 (BioGRID) [PMID 30804502]; GPATCH4 (BioGRID) [PMID 30804502]; GPATCH8 (BioGRID) [PMID 30804502]; GPS2 (BioGRID) [PMID 30804502]; GRB2 (IntAct/BioGRID) [PMID 12577067, 19380743, 31980649]; GRWD1 (BioGRID) [PMID 30804502]; GSG1 (BIND) [PMID 15616580]; GSK3A (IntAct/BioGRID) [PMID 30824926]; GSK3B (IntAct/BioGRID) [PMID 30824926]; GSTP1 (BIND) [PMID 15765097]; GTF2E2 (BIND) [PMID 15765097].
H4C3 interacts with GTF2I (BioGRID) [PMID 27248496, 30804502]; GTF2IRD1 (BioGRID) [PMID 30804502]; GTF3C1 (BioGRID) [PMID 27248496, 30804502]; GTF3C2 (BioGRID) [PMID 30804502]; GTF3C3 (BioGRID) [PMID 27248496]; GTF3C4 (BioGRID) [PMID 27248496, 30804502]; GTF3C5 (BioGRID) [PMID 30804502]; GTPBP4 (BioGRID) [PMID 30804502]; H1-0 (BioGRID) [PMID 30804502, 35271311]; H1-1 (IntAct/BioGRID) [PMID 30021884]; H1-10 (BioGRID) [PMID 30804502]; H1-2 (IntAct/BioGRID) [PMID 27248496, 30021884, 30804502]; H1-4 (IntAct/BioGRID) [PMID 17540172, 30804502]; H1-5 (IntAct/BioGRID) [PMID 30021884, 30804502]; H1-6 (BioGRID) [PMID 30804502]; H2AC1 (IntAct) [PMID 27992841]; H2AC11 (IntAct/BioGRID) [PMID 24463511, 33961781]; H2AC12 (IntAct/DIP) [PMID 26237645, 30021884]; H2AC13 (IntAct/BioGRID) [PMID 24463511, 33961781]; H2AC14 (IntAct/BioGRID) [PMID 30021884]; H2AC15 (IntAct/BioGRID) [PMID 24463511, 33961781]; H2AC16 (IntAct/BioGRID) [PMID 24463511, 33961781]; H2AC17 (IntAct/BioGRID) [PMID 24463511, 33961781]; H2AC18 (BioGRID) [PMID 27248496]; H2AC19 (BioGRID) [PMID 27248496].
H4C3 interacts with H2AC20 (BioGRID) [PMID 8598932, 14578449, 22467210, 33961781]; H2AC21 (IntAct/BioGRID) [PMID 27248496, 30021884, 33961781]; H2AC25 (BioGRID) [PMID 30804502]; H2AC4 (IntAct/DIP/BioGRID) [PMID 20498094, 21743476, 27248496, 29643506, 30021884, 30287617 and 3 more]; H2AC6 (BIND) [PMID 15688035]; H2AC7 (IntAct/BioGRID) [PMID 27992841, 30804502]; H2AC8 (IntAct/DIP/BioGRID) [PMID 20498094, 21743476, 27248496, 29643506, 30021884, 30287617 and 3 more]; H2AX (IntAct/BioGRID) [PMID 16522924, 18285460, 20000738, 20224553, 24981860, 26095369 and 5 more]; H2AZ1 (BIND/IntAct/DIP/BioGRID) [PMID 11101893, 22493515, 24463511, 26237645, 27248496, 35271311]; H2AZ2 (IntAct/BioGRID) [PMID 24502978, 30804502]; H2BC1 (IntAct) [PMID 27992841]; H2BC10 (IntAct/DIP/BioGRID) [PMID 24463511, 26237645, 27992841, 34079125]; H2BC11 (BIND/IntAct/DIP/BioGRID) [PMID 15688035, 20498094, 21743476, 24981860, 27248496, 29643506 and 3 more]; H2BC12 (BioGRID) [PMID 27248496, 30804502]; H2BC12L (IntAct/BioGRID) [PMID 30021884]; H2BC13 (BIND/IntAct/BioGRID) [PMID 15688035, 30021884]; H2BC14 (IntAct/BioGRID) [PMID 30021884, 30804502, 35831314]; H2BC15 (BioGRID) [PMID 30804502]; H2BC17 (BioGRID) [PMID 27248496, 33961781]; H2BC18 (IntAct/BioGRID) [PMID 30021884]; H2BC20P (IntAct/BioGRID) [PMID 30021884]; H2BC21 (IntAct/BioGRID) [PMID 14578449, 30021884, 35271311]; H2BC3 (DIP/BioGRID) [PMID 25533843, 26237645, 27248496, 35938192]; H2BC4 (IntAct/DIP/BioGRID) [PMID 24463511, 26237645, 27992841, 34079125]; H2BC5 (IntAct/BioGRID) [PMID 27248496, 30021884, 30804502, 33961781].
H4C3 interacts with H2BC6 (IntAct/DIP/BioGRID) [PMID 24463511, 26237645, 27992841, 34079125]; H2BC7 (IntAct/DIP/BioGRID) [PMID 24463511, 26237645, 27992841, 34079125]; H2BC8 (IntAct/DIP/BioGRID) [PMID 24463511, 26237645, 27992841, 34079125]; H2BC9 (IntAct/BioGRID) [PMID 30021884, 30804502]; H3-3A (IntAct/DIP/BioGRID) [PMID 14718166, 21596426, 21724829, 23075851, 23142979, 24183680 and 8 more]; H3-3B (IntAct/DIP/BioGRID) [PMID 14718166, 21596426, 21724829, 23075851, 23142979, 24183680 and 8 more]; H3-4 (IntAct/DIP/BioGRID) [PMID 20498094, 20953179, 30021884]; H3-7 (BioGRID) [PMID 30021884, 33961781]; H3C1 (IntAct/DIP/BioGRID) [PMID 8598932, 12079350, 14578449, 14718166, 16622419, 18571423 and 25 more]; H3C10 (IntAct/DIP/BioGRID) [PMID 8598932, 12079350, 14578449, 14718166, 16622419, 18571423 and 25 more]; H3C11 (IntAct/DIP/BioGRID) [PMID 8598932, 12079350, 14578449, 14718166, 16622419, 18571423 and 25 more]; H3C12 (IntAct/DIP/BioGRID) [PMID 8598932, 12079350, 14578449, 14718166, 16622419, 18571423 and 25 more]; H3C13 (IntAct/DIP/BioGRID) [PMID 21596426, 23075851, 26167883, 27248496, 29104064, 30021884 and 1 more]; H3C14 (IntAct/DIP/BioGRID) [PMID 21596426, 23075851, 26167883, 27248496, 29104064, 30021884 and 1 more]; H3C15 (IntAct/DIP/BioGRID) [PMID 21596426, 23075851, 26167883, 27248496, 29104064, 30021884 and 1 more]; H3C2 (IntAct/DIP/BioGRID) [PMID 8598932, 12079350, 14578449, 14718166, 16622419, 18571423 and 25 more]; H3C3 (IntAct/DIP/BioGRID) [PMID 8598932, 12079350, 14578449, 14718166, 16622419, 18571423 and 25 more]; H3C4 (IntAct/DIP/BioGRID) [PMID 8598932, 12079350, 14578449, 14718166, 16622419, 18571423 and 25 more]; H3C6 (IntAct/DIP/BioGRID) [PMID 8598932, 12079350, 14578449, 14718166, 16622419, 18571423 and 25 more]; H3C7 (IntAct/DIP/BioGRID) [PMID 8598932, 12079350, 14578449, 14718166, 16622419, 18571423 and 25 more]; H3C8 (IntAct/DIP/BioGRID) [PMID 8598932, 12079350, 14578449, 14718166, 16622419, 18571423 and 25 more]; HADHA (BioGRID) [PMID 27248496, 30804502]; HADHB (BioGRID) [PMID 30804502]; HAT1 (IntAct/DIP/BioGRID) [PMID 9427644, 19862764, 22228774, 22615379, 28514442, 29104064 and 2 more]; HCFC1 (BioGRID) [PMID 30804502].
H4C3 interacts with HCFC2 (BioGRID) [PMID 30804502]; HDAC1 (IntAct/DIP/BioGRID) [PMID 10220385, 14578449, 21531907, 21983900, 24722339, 26496610 and 2 more]; HDAC2 (IntAct/DIP/BioGRID) [PMID 12140263, 12626569, 21531907, 24722339, 30804502, 35271311]; HDAC3 (BioGRID) [PMID 15832170, 24722339, 30804502]; HDAC4 (IntAct) [PMID 10220385]; HDAC5 (IntAct/BioGRID) [PMID 10220385, 21081666]; HDAC6 (IntAct/BioGRID) [PMID 10220385, 21090589, 35676659]; HDAC7 (BIND) [PMID 15616580]; HDAC8 (BioGRID) [PMID 10926844, 21499270]; HDAC9 (BioGRID) [PMID 12590135]; HDGF (IntAct/BioGRID) [PMID 21907836]; HDGFL2 (BioGRID) [PMID 30804502]; HEATR1 (BioGRID) [PMID 30804502]; HELLS (BioGRID) [PMID 30804502]; HELQ (IntAct/BioGRID) [PMID 24981860]; HERPUD1 (BIND) [PMID 15765097]; HERPUD2 (BioGRID) [PMID 20943666]; HES5 (IntAct) [PMID 25490446]; HES7 (BioGRID) [PMID 30804502]; HESX1 (BIND) [PMID 15688037]; HEXIM1 (BioGRID) [PMID 29845934]; HEY1 (BIND) [PMID 15765097]; HIF1A (BioGRID) [PMID 27320910, 30804502]; HIGD1A (BioGRID) [PMID 30804502]; HIRA (BioGRID) [PMID 21724829, 30804502, 33961781].